# DEAD/H-box RNA helicase binding

Organism: Homo sapiens
Source: Harmonizome dataset GO Molecular Function Annotations 2025
Set type: molecular function
Association: gene-molecular function associations from curated gene annotations
Measurement: association by literature curation

Interacting selectively and non-covalently with the enzyme DEAD/H-box RNA helicase. (Gene Ontology, GO_0017151)

Genes (7):
AKAP8L DROSHA POT1 SMAD1 SMAD3 SMAD5 SP7

Link: http://amigo.geneontology.org/amigo/term/GO:0017151
